glial cell development
Drosophila melanogaster, Gene Ontology annotations

The process aimed at the progression of a glial cell over time, from initial commitment of the cell to a specific fate, to the fully functional differentiated cell.

Identifier: GO:0021782
Parent terms: is a cell development; part of glial cell differentiation
Child terms with annotated genes: establishment of glial blood-brain barrier (17); glial cell projection elongation (2)
Aspect: biological process
Evidence codes: IEA electronic annotation; IGI genetic interaction; IMP mutant phenotype

Genes annotated directly (18):
- cas (castor): involved in, IMP PMID:18077143
- Dr (Drop): involved in, IMP PMID:16929521; IMP PMID:17038517
- fog (folded gastrulation): involved in, IMP PMID:17560973
- gcm (glial cells missing): involved in, IMP PMID:16242405; IMP PMID:19091965
- gcm2 (gcm2): involved in, IMP PMID:16242405
- htl (heartless): involved in, IMP PMID:25033182
- not (non-stop): involved in, IMP PMID:11182084
- Pex1 (Peroxin 1): involved in, IMP PMID:21669930
- pyr (pyramus): involved in, IGI with ths PMID:25033182
- rau (rau): involved in, IMP PMID:24194583
- repo (reversed polarity): involved in, IMP PMID:12702656
- salm (spalt major): involved in, IMP PMID:18077143
- Sdc (Syndecan): involved in, IMP PMID:25033182
- stumps (stumps): involved in, IMP PMID:25033182
- sty (sprouty): involved in, IMP PMID:24194583
- svp (seven up): involved in, IMP PMID:24194583; IEA
- ths (thisbe): involved in, IGI with pyr PMID:25033182; IMP PMID:25033182
- vnd (ventral nervous system defective): involved in, IMP PMID:17038517

Further genes annotated to more specific terms (16):
- Cont (Contactin)
- cora (coracle)
- Galphai (G protein alpha subunit i)
- Galphao (G protein alpha subunit o)
- Gli (Gliotactin)
- kune (kune-kune)
- loco (locomotion defects)
- Mdr65 (Multi drug resistance 65)
- moody (moody)
- Nrg (Neuroglian)
- nrv2 (nervana 2)
- Nrx-IV (Neurexin IV)
- pasi1 (pasiflora 1)
- pasi2 (pasiflora 2)
- pck (pickel)
- sinu (sinuous)
